# RSBN1

Organism: Homo sapiens
Source: miEAA, NPInter mature

microRNAs (98):
hsa-miR-570-3p, hsa-miR-527, hsa-miR-323a-3p, hsa-miR-181a-3p, hsa-miR-30c-2-3p, hsa-miR-32-3p, hsa-miR-940, hsa-miR-548i, hsa-miR-1228-3p, hsa-miR-219a-2-3p, hsa-miR-23a-3p, hsa-miR-548d-3p, hsa-miR-548w, hsa-miR-545-3p, hsa-miR-129-2-3p, hsa-miR-15a-3p, hsa-miR-2115-3p, hsa-miR-23c, hsa-miR-92b-3p, hsa-miR-363-3p, hsa-miR-569, hsa-miR-431-3p, hsa-miR-922, hsa-miR-181c-3p, hsa-miR-1264,
hsa-miR-3180-3p, hsa-miR-497-3p, hsa-miR-2355-5p, hsa-miR-656-3p, hsa-miR-3148, hsa-miR-508-3p, hsa-miR-205-3p, hsa-miR-203a-3p, hsa-miR-548h-5p, hsa-miR-23b-3p, hsa-miR-4282, hsa-miR-2110, hsa-miR-559, hsa-miR-614, hsa-miR-16-2-3p, hsa-miR-3185, hsa-miR-192-3p, hsa-miR-942-5p, hsa-miR-586, hsa-miR-584-5p, hsa-miR-4328, hsa-miR-522-3p, hsa-miR-548b-3p, hsa-miR-577, hsa-miR-524-3p,
hsa-miR-499a-3p, hsa-miR-410-3p, hsa-miR-4301, hsa-miR-562, hsa-miR-548c-3p, hsa-miR-4281, hsa-miR-495-3p, hsa-miR-25-3p, hsa-miR-128-3p, hsa-miR-450b-3p, hsa-miR-302b-3p, hsa-miR-124-3p, hsa-miR-299-3p, hsa-miR-576-3p, hsa-miR-513b-5p, hsa-miR-548j-5p, hsa-miR-7-2-3p, hsa-miR-520d-3p, hsa-miR-342-3p, hsa-miR-518a-3p, hsa-miR-181d-5p, hsa-miR-525-3p, hsa-miR-195-3p, hsa-miR-6838-5p, hsa-miR-15b-3p,
hsa-miR-22-3p, hsa-miR-1323, hsa-miR-338-3p, hsa-miR-30c-1-3p, hsa-miR-181b-5p, hsa-miR-2054, hsa-miR-224-3p, hsa-miR-367-3p, hsa-miR-557, hsa-miR-603, hsa-miR-548x-3p, hsa-miR-424-3p, hsa-miR-4262, hsa-miR-449b-3p, hsa-miR-16-1-3p, hsa-miR-507, hsa-miR-138-2-3p, hsa-miR-548a-5p, hsa-miR-302d-3p, hsa-miR-590-3p, hsa-miR-33a-3p, hsa-miR-92a-1-5p, hsa-miR-130a-3p
